Relations of Homo sapiens KRT73 in curated interaction databases, through Pathway Commons

KRT73 interacts with AP2M1 (BioGRID) [PMID 19380743]; ARFGEF2 (BioGRID) [PMID 33961781]; ATP2B2 (BioGRID) [PMID 33961781]; BBLN (BioGRID) [PMID 33961781]; CCNB2 (IntAct/BioGRID) [PMID 26496610]; CHD4 (BioGRID) [PMID 28977666]; CIC (BioGRID) [PMID 29844126]; CRK (BioGRID) [PMID 19380743]; DES (BioGRID) [PMID 33961781]; EIF3H (BioGRID) [PMID 32269044]; EPPK1 (BioGRID) [PMID 33961781]; EPS15 (BioGRID) [PMID 19380743]; FAM83H (BioGRID) [PMID 33961781]; FHIP2A (IntAct) [PMID 34882091]; FSCN1 (BioGRID) [PMID 31298480]; GAN (BioGRID) [PMID 33961781]; GRB2 (BioGRID) [PMID 19380743]; HEXIM1 (BioGRID) [PMID 29845934]; IFFO1 (BioGRID) [PMID 33961781]; ILK (IntAct/BioGRID) [PMID 26496610]; INPPL1 (BioGRID) [PMID 19380743]; IPO13 (BioGRID) [PMID 33961781]; KRT15 (IntAct/BioGRID) [PMID 25416956, 32296183]; KRT16 (IntAct/BioGRID) [PMID 32296183]; KRT31 (IntAct/BioGRID) [PMID 32296183].
KRT73 interacts with KRT36 (IntAct/BioGRID) [PMID 32296183]; LARP7 (BioGRID) [PMID 29845934]; LATS1 (BioGRID) [PMID 35941108]; LRRK2 (IntAct) [PMID 31046837]; MKI67 (IntAct/BioGRID) [PMID 26949251]; MYC (BioGRID) [PMID 35013218]; NHLRC2 (BioGRID) [PMID 31594818]; PCM1 (BioGRID) [PMID 33961781]; POC1A (BioGRID) [PMID 33961781]; RET (BioGRID) [PMID 33961781]; RNF208 (BioGRID) [PMID 31862882]; SLC1A1 (BioGRID) [PMID 33961781]; SNAP47 (BioGRID) [PMID 33961781]; SQSTM1 (IntAct) [PMID 20562859]; STK26 (BioGRID) [PMID 33961781]; TPT1 (IntAct) [PMID 27607350]; TRIM67 (BioGRID) [PMID 36215168]; UBASH3B (BioGRID) [PMID 19380743]; UCHL5 (BioGRID) [PMID 21800051]; YAP1 (IntAct) [PMID 28514442].